Organism: Homo sapiens
Source: Alliance of Genome Resources disease annotations
Evidence codes: IAGP association of genotype and phenotype; IEA electronic annotation

Associated genes (1):
- EFNB1 (ephrin B1): implicated via orthology, IEA based on Efnb1 (Mmu) | implicated, IAGP

Disease: craniofrontonasal syndrome
A syndrome that has material basis in mutation in the EFNB1 gene on chromosome Xq13 and is characterized in hemizygous males by hypertelorism and with greater severity in females by frontonasal dysplasia, craniofacial asymmetry, craniosynostosis, bifid nasal tip, grooved nails, wiry hair, and abnormalities of the thoracic skeleton.
Identifier: DOID:14737
Synonyms: CFND; CFNS; craniofrontonasal dysostosis; craniofrontonasal dysplasia; EFNB1-related condition
Parent terms: is a X-linked dominant disease; is a syndrome; is a Craniofacial Abnormalities
